GO term: inhibitory synapse assembly
Species: Danio rerio
Database: Gene Ontology annotations
Description: The aggregation, arrangement and bonding together of a set of components to form an inhibitory synapse.
Identifier: GO:1904862
Synonyms: inhibitory synapse formation
Parent terms: is a synapse assembly
Aspect: biological process
Evidence codes: IBA biological aspect of ancestor; IEA electronic annotation; ISS sequence or structural similarity

Genes annotated directly (3):
- clstn3 (calsyntenin 3): involved in, ISS
- gabrb2b (gamma-aminobutyric acid type A receptor subunit beta2b): involved in, IEA
- npas4a (neuronal PAS domain protein 4a): involved in, ISS

Genes annotated directly: involved in, IBA (6):
gabra6a, gabra6b, gabra5, gabra2a, gabra1, gabrg1
